# Leukemia_Stumpel09_75genes

Organism: Homo sapiens
Source: GeneSigDB
Tissue: Leukemia
Study organism: Human
Platform: affy_U133Plus2
Source paper: PMID 19855078, TableS51

Table S5. The top 75 of genes most significantly hypermethylated in t(11;19)-positive infant ALL (compared with normal bone marrow) are listed in order of decreasing statistical significance

Genes (75):
ADCY2 AGGF1 ANAPC2 ATF3 ATIC B4GALNT3 BSDC1 C16orf46 CACNA1S CC2D1B CDADC1 CDK6 CDKN1C CHEK1 CRABP2 CRCP CYP26B1 DMRT3 DNAJA1 EIF3H EN1 ENTPD6 FAM120A GLDC GSK3A
HOXA11 HOXB8 ICAM5 INSYN2A ITPKB KCNK10 KYAT3 LENG1 LRP12 MAEL MBL2 MIR1915HG NALF2 NOG NPAS3 NR2F2 NR3C1 PCDHB15 PDHX PHLPP1 PITRM1 PROM1 RALA RAPGEF3 RGS2
RNF19A RNF6 RPF1 RPH3AL RRM2B SHOX SIGIRR SLC16A6 SLC25A22 SLC2A4RG SLC6A17 SOCS4 SRP72 SYN1 TEX30 TOP2B TPST1 TRABD TRAF3IP3 TWF1 WNT6 ZCCHC9 ZFP41 ZNF577 ZNF767P
